cannabis dependence
Rattus norvegicus, Rat Genome Database disease ontology annotations

A drug dependence that involves the continued use of cannabis despite problems related to use of the substance.

Identifier: DOID:1849
Synonyms: marijuana dependence
Parent terms: is a hallucinogen dependence
Child terms with annotated genes: Cannabinoid Hyperemesis Syndrome (1)
Evidence codes: ISO sequence orthology

Genes annotated directly (6):
- Abcb1a (ATP binding cassette subfamily B member 1A): susceptibility, ISO PMID:19625010
- Chrm5 (cholinergic receptor, muscarinic 5): susceptibility, ISO PMID:17608938
- Ache (acetylcholinesterase): ISO PMID:31129131 | susceptibility, ISO PMID:31129131
- Hcrt (hypocretin neuropeptide precursor): ISO PMID:22846875
- Nrg1 (neuregulin 1): susceptibility, ISO PMID:22520967
- Comt (catechol-O-methyltransferase): ISO PMID:24902721

Further genes annotated to more specific terms (1):
- Trpv1 (transient receptor potential cation channel, subfamily V, member 1)
